LHX3 (LIM homeobox 3)
Homo sapiens, RegNetwork

Targets (184):
MIR4768, SLC18A3, ESR1, LDB1, HRH2, SYT1, HECTD4, IRF9, NONO, LRRC3B, HNRNPKP3, MIR5579, EN1, LOC574538, OMD, BLID, CLRN1-AS1, MIR363, MIR4256, USP2, CLCN5, SCG2, SLC19A3, CHIC1, GAST,
LINC00710, PDE4D, SCRT2, HS3ST2, LINC-ROR, DLX6-AS1, TTC36, CCDC149, SLMAP, LINC01538, MIR4641, MLN, AP3B1, NRON, IL1RAPL1, ISL1, MIR1915HG, PACSIN3, HOXC13, TMPRSS11E, CDH2, LINC00426, RBM41, MAGI2-AS2, TCF4,
PDZD2, SPRED2, C5orf63, CYRIB, KCNIP4, SNORD67, LINC00466, PCGEM1, FSHB, FOXP1, RASA1, SH2D3C, LMO1, DBX1, RPPH1, LINC00052, PITX2, BAZ1A, MEDAG, RGS8, SNORA70F, CYLD, GRIK1-AS2, MORC4, ECM1,
MIR1915, CXXC4, OTX2, PGRMC1, ISL2, EYA1, SHOX2, SLC24A4, EBF3, FUT8-AS1, LMF1, SLC25A51, MIR2053, CADM1, RPUSD4, LOC100507351, XYLT2, TSPAN18, TMEM266, MAP1B, CACNB2, KALRN, AAMDC, NR2F2, IMMP1L,
VEPH1, FLI1, GATB, DIP2C, STT3A, MIR18B, H2BP1, TMEM115, TNMD, DMD, OTX2-AS1, TRHDE-AS1, GZMK, MIR20B, STON2, MIR10A, SATB1, PNO1, TP63, MIR9-2, ARHGAP44, NUP153, RBPMS2, MARCHF4, C21orf58,
PSMC6, MECOM, MIR3973, IRX6, CPSF4L, LINC01116, MIR124-2HG, POU4F1, CALCOCO1, LNX1-AS2, VWC2L-IT1, LMO3, HIVEP3, MIR1200, KCNK9, LRRC15, FAM124A, SSBP3, POGZ, PID1, DIXDC1, AP4B1, MIR19B2, MIR4468, DSPP,
KCNS1, RLIM, TMEM35B, LOC100128288, BICRA, PPARGC1A, TNPO1, CITED2, ACVR1, LINC01164, TKTL2, SLC6A5, MICALL2, SUPT6H, CHN2, ASF1A, MIR92A2, RNF152, FCGRT, MROCKI, DENND1B, KRT32, IFT172, UNCX, MIR106A,
ZEB2, COMTD1, LDB2, ZIC3, LINC01915, LOC284798, CHAT, VSTM2L, NREP
